Organism: Dictyostelium discoideum
Source: Gene Ontology annotations
Aspect: molecular function
Evidence codes: IBA biological aspect of ancestor; IDA direct assay; IMP mutant phenotype

Genes annotated directly (1):
- adprt1A (NAD+ ADP-ribosyltransferase): enables, IMP PMID:21807880; IDA (has input H2Bv3) PMID:28252050; IBA

Genes annotated directly: enables, IBA (4):
adprt1B adprt3 adprt4 DDB_G0289141

Further genes annotated to more specific terms (1):
- DDB_G0278045 (poly polymerase, catalytic region domain-containing protein)

GO term: NAD+-protein mono-ADP-ribosyltransferase activity
Catalysis of the reaction: amino acyl-[protein] + NAD+ = H+ + (ADP-D-ribosyl)-amino acyl-[protein] + nicotinamide.
Identifier: GO:1990404
Synonyms: protein ADP-ribosylase activity; protein mono-ADP-ribosyltransferase activity
Parent terms: is a pentosyltransferase activity; is a catalytic activity, acting on a protein
Child terms with annotated genes: NAD+-protein-aspartate ADP-ribosyltransferase activity (1); NAD+-protein-glutamate ADP-ribosyltransferase activity (1)
